# congenital myelofibrosis with anemia, neutropenia, developmental delay, and ocular abnormalities

Organism: Homo sapiens
Source: Rat Genome Database disease ontology annotations
Evidence codes: IAGP association of genotype and phenotype

A syndrome characterized by hematologic abnormalities apparent in infancy including neutropenia, anemia, and variable thrombocytopenia; myelofibrosis; severe neurodevelopmental delay with absent speech and inability to walk; delayed bone age; ocular abnormalities; and dysmorphic facial features that has material basis in homozygous mutation in the RBSN gene on chromosome 3p25.

Genes annotated directly (1):
- RBSN (rabenosyn, RAB effector): IAGP from ClinVar; IAGP from OMIM

Identifier: DOID:0070854
Synonyms: congenital myelofibrosis with anemia, neutropenia, developmental delay, and ocular abnormalities; MFANDO; MYELOFIBROSIS, CONGENITAL, WITH ANEMIA, NEUTROPENIA, DEVELOPMENTAL DELAY, AND
Parent terms: is a autosomal recessive disease; is a neutropenia; is a syndrome; is a anemia; is a Neurodevelopmental Disorders; is a Familial Myelofibrosis; is a Eye Abnormalities
